chromatin organization
Homo sapiens, Harmonizome dataset GO Biological Process Annotations 2023

Any process that results in the specification, formation or maintenance of the physical structure of eukaryotic chromatin. (Gene Ontology, GO_0006325)

Link: http://amigo.geneontology.org/amigo/term/GO_0006325
Set type: biological process
Association: gene-biological process associations from curated gene annotations
Measurement: association by literature curation

Genes (269):
BANF1, CDAN1, HMGN1, DPF1, MYBBP1A, NAP1L3, ATRX, MBD3, ZBTB7A, SOX15, SMARCA2, GRWD1, MTA1, PCGF1, SETD4, HMGN2P46, INO80E, DDX11, M1AP, PCGF2, SMARCC1, UCHL5, HDAC10, SMARCC2, SMARCAD1,
KDM6B, FOXP3, ZNF827, CHD7, H3C14, MCRS1, KDM5B, ARID1A, CHD4, SMARCA5, PWWP2A, SUV39H2, HMGB2, IWS1, KDM5A, HDAC2, KDM4C, HIRIP3, H2BC13, POLE3, INO80D, RBBP4, EHMT1, H3C1, BRPF1,
HDGF, H4C9, RYBP, PBRM1, NPM3, BPTF, SS18, SMARCD2, H1-5, DAXX, RUVBL2, KDM4B, BCL7B, SMARCE1, BICRAL, HMGN2, YEATS2, DPF2, GATAD2A, PWWP2B, BCL7C, GET1, BRDT, PIH1D1, ZBTB1,
TNP1, RBBP7, CHEK1, L3MBTL1, H3-3A, DEK, LRWD1, H4C7, TADA2A, H2BC8, HDAC3, SATB1, EZH2, MYSM1, JARID2, NFRKB, TTI1, SMARCA4, HDAC8, ACTR5, RNF2, BRD9, KDM5C, SOX2, RSF1,
WAC, INO80B, NUDT5, CHD1, SOX9, NPM2, SOX1, CHD1L, DPF3, CHRAC1, DDX21, BCL7A, GATAD2B, PER2, SPTY2D1, YEATS4, ZZZ3, PWWP3A, PARP10, HMGN3, SUDS3, TOP1, MBD2, H2AX, PSIP1,
KAT2A, ZNF274, NUCKS1, NAP1L1, NAA60, DR1, KDM2B, BMI1, SMARCD3, ARID1B, CFDP1, MTA2, H2BC14, SAFB, SFPQ, H2BC1, CECR2, H2BC17, ING5, SSRP1, PCGF6, TAF6L, SF3B1, COPRS, SETD7,
ING4, HDGFL3, HNRNPC, ASF1A, BAZ2B, PADI2, MACROH2A1, INO80C, SART3, TRIM28, C6orf89, EZH1, CBX3, PAXIP1, SUV39H1, KDM4D, ZNHIT1, KDM5D, H2BC3, UBN1, CTCF, CHAF1A, CHD6, FAM50A, HDGFL2,
MTF2, H1-9P, MIER1, VCX, HAT1, BAZ1B, HCFC2, PHF1, TET1, PADI4, ANP32B, ESR1, ACTL6B, HCFC1, BCOR, H2AB1, ACTR8, SKP1, H2BC11, MTA3, H2BC21, KDM4A, INO80, HDGFL1, CBX1,
HIRA, CHAF1B, SMARCA1, ACTB, PHC1, TFPT, H2AB3, NAP1L2, H2BC15, USP36, MORC2, BRD7, PHF19, LOC100129053, ASF1B, HDAC4, PER1, CABIN1, YY1, CHD8, RB1, CHD3, NASP, HDAC5, KAT2B,
H2BC9, RING1, PAK1, MYC, NAP1L4, SLFN11, HMGA2, TADA2B, SUPT16H, KDM6A, ERCC6, NPM1, BRD2, GATAD1, SMARCD1, BICRA, FAM50B, HDAC11, SIRT1, CBX5, HMG20A, BAZ2A, TCF7L1, H3-4, DNAJC9,
EZHIP, HDAC1, ARID2, SATB2, HNRNPU, SMARCB1, RUVBL1, FOXA1, MOS, PHF10, HMGN4, KDM4E, BAZ1A, SUPT4H1, CHTOP, KAT7, KAT6B, REST, ACTL6A
